# Weill-Marchesani syndrome 3

Organism: Rattus norvegicus
Source: Rat Genome Database disease ontology annotations
Evidence codes: ISO sequence orthology

A Weill-Marchesani syndrome that has material basis in homozygous mutation in the LTBP2 gene on chromosome 14q24.

Genes annotated directly (1):
- Ltbp2 (latent transforming growth factor beta binding protein 2): ISO from OMIM; ISO from ClinVar PMID:17576681; ISO PMID:22539340

Identifier: DOID:0061275
Synonyms: WMS3
Parent terms: is a Weill-Marchesani syndrome; is a autosomal recessive disease; is a Congenital Limb Deformities
